# RNASE3

Organism: Homo sapiens
Source: Enrichr library BioPlex 2017
Set type: proteins that physically interact with the named protein or belong to its complex
Resource: http://bioplex.hms.harvard.edu/

Genes (12):
GNAZ POTEI GTPBP2 RNF123 ACTB GGPS1 ACTA2 BLK RNH1 ACTBL2 UBAC1 EFR3B
